Organism: Homo sapiens
Source: ENCORI (starBase), predicted sites supported by Argonaute CLIP-seq

Targets (1411):
AAK1, ABCA10, ABHD10, ABHD13, ABRACL, AC012254.2, AC022414.1, AC091959.1, AC118553.2, AC132217.2, AC244197.3, ACADM, ACAP2, ACER3, ACOT7, ACOX1, ACSL3, ACSL4, ACTR2, ACVR1, ACVR1B, ACVR2B, ADAM10, ADAM17, ADAM9,
ADAMTS1, ADAMTS4, ADAMTS9, ADCY9, ADRB2, AFF1, AGFG1, AGPAT5, AGTPBP1, AHCY, AHCYL1, AHDC1, AHNAK, AHR, AKAP11, AKAP6, AKIRIN1, AKIRIN2, AKT2, AL353671.1, AL358472.7, ALCAM, AMFR, ANKIB1, ANKRD17,
ANKRD46, ANKRD50, ANKRD52, ANP32A, ANTXR1, ANXA7, AP1G1, AP1S2, AP3M1, APBB2, APCDD1, APOLD1, APPBP2, APPL1, AQP3, AQP4, ARCN1, ARF1, ARHGAP18, ARHGAP26, ARHGAP32, ARHGAP35, ARHGEF12, ARID1A, ARK2N,
ARL4A, ARL5B, ARL6IP5, ARMC1, ARMC8, ARPP19, ARRDC3, ARSJ, ASAP1, ASF1B, ASPH, ATAD2, ATG12, ATM, ATMIN, ATP11A, ATP11B, ATP13A3, ATP1A2, ATP1B1, ATP2B4, ATP5PF, ATP6AP2, ATP6V0E1, ATP6V1G1,
ATP7B, ATP8A2, ATPAF1, ATRNL1, ATRX, ATXN7L3, AVL9, AZIN1, B2M, B3GNT5, B4GALT1, B4GALT5, BACH1, BBX, BCAP29, BCAS2, BCAT1, BCL10, BCL2, BDKRB2, BEND3, BIRC3, BKGD, BLTP1, BLTP3A,
BMI1, BMP2, BMP2K, BMP6, BMPR1A, BMPR2, BNIP2, BNIP3L, BRD1, BRD7, BRMS1L, BRPF3, BRWD1, BTBD3, BTF3L4, BTG1, BTG2, BZW1, C1QL3, C2CD2, C2orf69, C3orf38, C3orf52, C4orf46, CAB39,
CACUL1, CALM1, CALM2, CAMK2D, CAMK4, CAMSAP2, CAND1, CANX, CAPN2, CAPZA1, CAPZA2, CAPZB, CARD8, CARNMT1, CASK, CAST, CASZ1, CAV1, CAV2, CCAR1, CCDC32, CCDC47, CCDC6, CCDC71L, CCDC85A,
CCNB2, CCND1, CCND2, CCNL2, CCNT2, CCSER2, CD109, CD164, CD2AP, CD47, CD59, CD99, CDC42BPA, CDC42SE2, CDC50A, CDC73, CDCA4, CDCP1, CDK17, CDK6, CDKN1A, CDS2, CDV3, CDYL, CDYL2,
CECR2, CELF2, CENPF, CEP350, CEP55, CERK, CERS6, CETN3, CFAP263, CFAP97, CFL2, CGGBP1, CGN, CHCHD2, CHD2, CHD6, CHD9, CHIC1, CHL1, CHML, CHMP2B, CHMP4B, CHORDC1, CIAPIN1, CIP2A,
CKAP2, CLASP1, CLCC1, CLDN12, CLGN, CLIC4, CLIP1, CLOCK, CLSTN2, CLTC, CMPK1, CMTR2, CNBP, CNEP1R1, CNIH4, CNKSR3, CNN3, CNOT1, CNOT11, CNOT2, CNOT6, CNOT6L, CNOT8, CNST, COBLL1,
COL3A1, COL5A1, COPS2, COPS5, CORO1C, COTL1, COXFA4, CPD, CPEB2, CPNE3, CPNE8, CPSF6, CREB5, CREBL2, CREBRF, CRIM1, CRYBG3, CSF2RB, CSNK1G3, CSRNP3, CTBP1, CTCF, CTDSP2, CTDSPL2, CTH,
CTHRC1, CTNNA1, CTSS, CUL3, CUL4A, CWC25, CXCL6, CYB561, CYB561D1, CYB5B, CYBRD1, CYCS, CYTH3, DAAM1, DAB2IP, DARS1, DCAF10, DCDC2, DCK, DCLK1, DCLRE1A, DCP2, DCUN1D1, DDHD1, DDX17,
DDX18, DDX21, DDX3X, DDX3Y, DDX42, DENND11, DENND2C, DENND5A, DENR, DERL1, DHCR24, DHX15, DICER1, DIP2C, DIPK2A, DKK3, DLC1, DLD, DNAJB12, DNAJB4, DNAJB6, DNAJC10, DNAJC15, DNAJC5, DNAJC6,
DNAJC8, DNAJC9, DNM1L, DPH3, DPP10, DPP8, DPY19L4, DR1, DRAM1, DST, DUS4L-BCAP29, DUSP4, DYNC1LI2, DYNLT1, DYNLT3, E2F2, E2F3, E2F4, EBP, EDEM3, EDRF1, EEA1, EEF1AKMT2, EEIG1, EFCAB14,
EFHD2, EFR3A, EHF, EIF1AD, EIF1AX, EIF2AK2, EIF2AK3, EIF4A2, EIF4E3, EIF4EBP2, EIF4G2, ELF2, ELK3, ELK4, ELL2, ELOVL5, ENAH, ENO1, ENPP1, ENSA, EOGT, EPAS1, EPB41L5, EPHA2, EPHA4,
EPHA5, EPN1, EPSTI1, ERBB3, ERO1A, ESM1, ETNK1, EVI5, EXOC5, EZH1, EZR, F2RL1, FADS1, FAM168B, FAM169A, FAM171A1, FAM199X, FAM220A, FAM222B, FAM43A, FAM47E-STBD1, FAM53C, FAM8A1, FANCI, FAR1,
FAT1, FBN2, FBXL2, FBXL20, FBXO21, FCHO2, FDFT1, FDX1, FGF1, FGF2, FIG4, FKBP14, FKBP1A, FLVCR1, FOS, FOSL2, FOXO1, FOXO3, FOXP1, FRMD4B, FRMD6, FRYL, FST, FYTTD1, FZD3,
FZD5, FZD6, G3BP1, GABARAPL1, GABRA4, GADD45A, GALNT1, GAPVD1, GAS1, GASK1B, GATM, GBA2, GBP3, GCC2, GDA, GDAP1, GDAP2, GDPD1, GFAP, GFM1, GFRA1, GGA2, GGA3, GGPS1, GHITM,
GINS1, GIPC2, GJA1, GJC1, GLCCI1, GLO1, GLUD1, GMFB, GMPS, GNA12, GNA13, GNAS, GNB1, GNG2, GNL3L, GNPTAB, GNS, GOLGA1, GOLGA3, GOLGA7B, GOLGA8A, GOLGB1, GOLIM4, GOLM1, GOLPH3L,
GOPC, GPATCH2L, GPC4, GPI, GPRIN3, GPSM2, GRB10, GRM5, GRPEL2, GTF2E1, GTPBP10, GUCD1, H1-4, H2AZ2, HACD2, HACE1, HAUS1, HDGFL3, HDHD2, HECTD4, HELLS, HELZ, HEXIM1, HIF1A, HIGD1A,
HIPK1, HIPK2, HIVEP1, HLTF, HMGA2, HMGCR, HMGN1, HNRNPA3, HNRNPC, HNRNPDL, HNRNPH2, HNRNPU, HNRNPUL1, HNRNPUL2, HOOK3, HOXD13, HPRT1, HPS4, HPS5, HSP90AA1, HSPA12A, HSPA13, HSPH1, IDH1, IDI1,
IDS, IFNAR1, IGF2, IGF2BP2, IGFBP5, IKZF5, IL6ST, IMPA1, IMPA2, INA, INPP5A, INS-IGF2, INSIG1, IPMK, IPO9, IQGAP1, IRF2BP2, IRS2, IST1, ITGA2, ITGA4, ITGA6, ITGAV, ITGB3, ITGB8,
ITM2B, ITPR1, ITPRID2, ITPRIPL2, JAG1, JARID2, JCAD, JRKL, KAT6A, KAZN, KBTBD11, KBTBD8, KCNJ6, KCNK1, KCTD2, KDM2A, KDM5A, KDR, KDSR, KIAA0232, KIAA0930, KIAA1958, KIDINS220, KIF13A, KIF1B,
KIF23, KIF3B, KIF5C, KITLG, KLF10, KLF5, KLF6, KLHL15, KLHL21, KLHL24, KLHL28, KLHL3, KMT2A, KMT2C, KPNA3, KPNA5, KPNA6, KRAS, KRR1, KXD1, LAMC1, LAMTOR3, LAPTM4B, LAPTM5, LARP1,
LARP4, LATS1, LATS2, LBR, LCLAT1, LCOR, LDB2, LEPROT, LEPROTL1, LGSN, LHFPL2, LIFR, LIMCH1, LIMD1, LIN52, LIN7C, LLPH, LMBRD2, LMLN, LMNB2, LONRF1, LONRF2, LPCAT2, LPL, LPP,
LRCH2, LRP6, LSM11, LSM14B, LSM4, LTBP2, LTO1, LYSMD1, LZTFL1, MACIR, MAFG, MAFK, MAGT1, MAL2, MAMDC2, MAN2A1, MAP1B, MAP2, MAP2K4, MAP3K1, MAP3K2, MAP4K4, MAP4K5, MAPK1IP1L, MAPK4,
MAPK6, MARCHF6, MARCKS, MASP1, MATR3, MBNL1, MBTD1, MCC, MCFD2, MCL1, MEAF6, MEAK7, MED13, MED4, MEF2C, MEGF9, MEIS2, MEN1, MEP1A, MESD, MEST, MET, METAP1, MFAP3, MGAT4A,
MGAT4B, MIA3, MIB1, MICU3, MIEF1, MIER3, MIGA1, MITF, MKNK2, MMD, MMP1, MMP15, MMP16, MMP2, MOB1B, MOB3B, MORF4L2, MOSPD2, MPC2, MPDZ, MPRIP, MRE11, MRPL35, MRPL42, MRPS28,
MRPS35, MSANTD3, MSANTD3-TMEFF1, MSMO1, MSN, MTDH, MTF2, MTMR2, MTMR6, MTOR, MTPAP, MTURN, MTX3, MXRA5, MXRA7, MYC, MYCT1, MYH9, MYO1B, MYO5A, MYO6, MYOF, MYRF, MZT1, N4BP2,
NAA50, NAMPT, NAP1L4, NAP1L5, NAPB, NARS1, NAV1, NBEAL1, NBL1, NCEH1, NCK1, NCOA2, NCOA3, NCOA4, NCOA7, NDFIP2, NECAB1, NEMP1, NEMP2, NET1, NF1, NFAT5, NHLRC2, NHLRC3, NHSL1,
NIN, NIPA1, NKIRAS1, NKTR, NLK, NME7, NNT, NOL4L, NOL8, NR1D2, NR2F2, NRAS, NRDC, NREP, NRIP1, NRP1, NRXN3, NSMAF, NSUN2, NT5E, NTM, NUBP1, NUDT21, NUF2, NUFIP2,
NUP155, NUP160, NUP210, NUP50, NUP58, OAS2, OAZ2, ODF2L, OGA, OGFOD1, OLR1, ONECUT2, ORMDL3, OSBPL1A, OSBPL8, OSBPL9, OSGIN2, OTUD3, OTULINL, OXSR1, PABIR2, PAH, PAIP2, PAK2, PALM2AKAP2,
PAM, PANK3, PAQR3, PARD6B, PAWR, PBRM1, PCDHA1, PCDHA10, PCDHA11, PCDHA12, PCDHA13, PCDHA2, PCDHA3, PCDHA4, PCDHA5, PCDHA6, PCDHA7, PCDHA8, PCDHA9, PCDHAC1, PCDHAC2, PCGF5, PCMTD2, PCNA, PCNP,
PCYT1A, PDCL, PDE12, PDE4DIP, PDE5A, PDE8B, PDGFC, PDHX, PDIK1L, PDLIM5, PDP1, PDPR, PDS5A, PEAR1, PEG10, PELI1, PEX11B, PGAP1, PGAP4, PGM2L1, PGRMC1, PHACTR2, PHC3, PHF14, PHF20L1,
PHF21A, PHF6, PHLDA1, PHYHIPL, PI15, PI4K2B, PIAS2, PICALM, PIGM, PIGW, PIK3CA, PIK3CD, PIK3R1, PIM2, PIP4K2C, PITPNA, PJA2, PKM, PKN2, PLAG1, PLEKHA2, PLEKHB2, PLEKHH1, PLOD2, PLP1,
PLPP3, PLPP5, PLS3, PLXNC1, PMEPA1, PMP22, PNISR, PNP, PNRC2, POGLUT2, POLK, POLR1D, POLR2K, POLR3B, POM121C, PON2, PPA1, PPAT, PPFIBP1, PPHLN1, PPIL4, PPIP5K2, PPM1A, PPM1B, PPM1F,
PPP1CB, PPP2CA, PPP2R1B, PPP3R1, PPP4R2, PPP6R3, PPTC7, PRCC, PREPL, PRICKLE1, PRKAA1, PRKACB, PRKAR1A, PRKAR2B, PRKCI, PRLR, PRPF40A, PRSS23, PSAP, PSAT1, PSD3, PSMD7, PTAR1, PTBP3, PTK2,
PTPN1, PTPN12, PTPRA, PTPRD, PUM2, PUS7, PXDN, PXYLP1, PYGO1, QKI, QSER1, QSOX1, RAB11A, RAB11FIP2, RAB18, RAB1A, RAB31, RAB3C, RAB3D, RAB3GAP2, RAB6A, RAB8B, RAC1, RAD1, RAD18,
RAD51AP1, RAE1, RALA, RALB, RAN, RANBP2, RAPGEF2, RAPGEF5, RAPH1, RB1, RBL2, RBM12, RBM26, RBM27, RBM8A, RC3H1, RCBTB1, RCCD1, RCHY1, RCN1, RCN2, RCOR1, RDH11, RDX, REEP3,
REV3L, RFK, RFTN1, RGCC, RGMB, RGS1, RGS5, RHOA, RHOBTB3, RIGI, RIMOC1, RIOK3, RIT1, RMND5A, RND3, RNF11, RNF135, RNF141, RNF149, RNF217, RNF34, RNF44, RNF7, RNMT, RORA,
RP2, RPGRIP1L, RPL13A, RPL15, RPL32, RPRD1A, RRM2B, RSBN1, RSF1, RTKN2, RTL10, RXRA, RYBP, RYK, S1PR3, SACM1L, SACS, SAMD4B, SAMD8, SAP18, SARM1, SATB1, SATB2, SBNO1, SCAF11,
SCARB2, SCD, SCML1, SCML2, SCNN1A, SCOC, SDC2, SDCBP, SEC23B, SEC24A, SEC24D, SEC31A, SECISBP2, SECISBP2L, SEL1L, SELENOI, SELENOS, SELENOT, SEMA3C, SENP7, SEPTIN11, SEPTIN2, SEPTIN7, SERBP1, SERINC1,
SERINC3, SERPIND1, SERTAD2, SERTM1, SESN1, SESN3, SESTD1, SETD2, SFMBT2, SFT2D3, SFXN1, SGK1, SGPP1, SH3BP4, SH3GL1, SHMT2, SHROOM3, SHTN1, SIK2, SIKE1, SKA2, SKA3, SKI, SKIL, SLBP,
SLC11A2, SLC16A1, SLC19A2, SLC1A1, SLC1A4, SLC22A23, SLC25A24, SLC25A36, SLC30A1, SLC31A1, SLC35A1, SLC37A3, SLC38A1, SLC38A2, SLC39A1, SLC39A10, SLC39A14, SLC44A1, SLC4A4, SLC4A7, SLC50A1, SLC5A3, SLC71A1, SLC71A2, SLC7A11,
SLC7A2, SLC8A1, SLK, SMAD2, SMAD3, SMAD5, SMAD7, SMARCAD1, SMIM13, SMIM14, SMIM15, SMS, SNAP29, SNIP1, SNTB2, SNX10, SNX16, SOAT1, SOBP, SOCS2, SOCS4, SOCS5, SOX6, SP4, SPARC,
SPATA13, SPDL1, SPIN1, SPIN4, SPRTN, SPRY1, SPRY4, SPTBN1, SPTLC1, SREK1IP1, SRPK2, SRPX, SRSF1, SRSF7, SRSF9, SSR1, ST7, STARD4, STARD7, STAT3, STAU2, STBD1, STC2, STEAP2, STK38L,
STK39, STMN1, STX12, STX16, STX3, STXBP3, STYK1, STYX, SUCO, SUZ12, SYF2, SYNJ2, SYT1, SYT4, TAB2, TACC1, TADA1, TAF2, TANC2, TAOK1, TATDN2, TATDN3, TBL1XR1, TBPL1, TCF4,
TEAD1, TEDC2, TENT5A, TENT5C, TFAP2A, TFB2M, TFDP2, TGFBR2, THAP5, THAP6, THRAP3, THUMPD1, TIA1, TICRR, TIMM21, TLK1, TLK2, TLNRD1, TM9SF3, TM9SF4, TMBIM6, TMC7, TMCC1, TMCO1, TMED5,
TMED7, TMED7-TICAM2, TMEFF1, TMEM106B, TMEM106C, TMEM107, TMEM123, TMEM167A, TMEM196, TMEM223, TMEM33, TMEM38B, TMEM47, TMEM65, TMEM68, TMEM87B, TMF1, TMPO, TMTC1, TMTC3, TMX1, TMX3, TNFAIP3, TNFRSF10B, TNFRSF11B,
TNKS2, TNPO1, TNS3, TOM1L1, TOMM70, TOR1AIP2, TOR3A, TP53BP2, TP53INP1, TPD52, TRA2B, TRAK2, TRAPPC6B, TRIM22, TRIM23, TRIM24, TRIM33, TRIP11, TRIQK, TRPS1, TRUB1, TSLIG3B, TSN, TST, TTC14,
TTPAL, TUBB2A, TUBB6, TVP23B, TWF1, TWIST1, TWSG1, TXLNG, TXNL1, TXNRD1, TYMS, U2SURP, UBA6, UBB, UBE2B, UBE2D1, UBE2D3, UBE2D4, UBE2G2, UBE2N, UBE2O, UBE2Z, UBE4A, UBL3, UBN2,
UBR3, UBTD2, UBXN7, UHMK1, ULK1, ULK2, UNC80, UNG, UNKL, UQCRB, USP14, USP22, USP25, USP3, USP32, USP46, USP53, USP6, USP9X, USPL1, UTRN, VAMP3, VAMP4, VAPA, VAV3,
VCL, VCPIP1, VDR, VIL1, VIM, VKORC1L1, VMA21, VMP1, VOPP1, VPS13A, VPS26A, VPS36, VPS37B, VPS41, WAPL, WASHC4, WDFY3, WDR1, WDR26, WDR36, WDR37, WDR41, WDR47, WDR72, WDR73,
WDR82, WFS1, WNK1, WTAP, WWC2, WWTR1, XIAP, XPC, XPOT, XPR1, XRCC5, XRN1, YAP1, YIPF4, YME1L1, YOD1, YPEL5, YTHDF3, YWHAG, YWHAZ, ZBED4, ZBTB10, ZBTB18, ZBTB33, ZBTB39,
ZBTB4, ZBTB44, ZBTB7A, ZC3H12C, ZC3H15, ZC3HAV1, ZCCHC3, ZDHHC17, ZDHHC2, ZDHHC21, ZDHHC22, ZDHHC7, ZEB1, ZFP1, ZFP36L1, ZFP36L2, ZFX, ZFYVE1, ZFYVE21, ZHX1, ZMAT3, ZMYM2, ZNF106, ZNF146, ZNF148,
ZNF200, ZNF207, ZNF217, ZNF24, ZNF264, ZNF275, ZNF280B, ZNF280C, ZNF292, ZNF398, ZNF428, ZNF445, ZNF460, ZNF462, ZNF507, ZNF518B, ZNF571, ZNF573, ZNF618, ZNF622, ZNF623, ZNF624, ZNF626, ZNF644, ZNF655,
ZNF697, ZNF704, ZNF714, ZNF718, ZNF761, ZNF770, ZNF805, ZNF84, ZNFX1, ZRANB1, ZRANB2

microRNA: hsa-miR-576-5p
